Organism: Homo sapiens
Source: ChEA3 tissue library, lung
Content: genes co-expressed with the factor in samples of this tissue

Co-expressed genes (300):
KLF12 ITGA4 CD8A ZAP70 KLRC4-KLRK1 CAMK4 LCK PSTPIP1 CORO1A GPR171 CD8B BCL11B GZMM CD3E LIME1 ABCD2 CD3G CD2 KLRK1 STAT4 CBLB PDCD1 RESF1 EMB GPR174
PARP8 SCML4 STK17B AC013264.1 TMC8 SEPTIN1 TRBC2 GZMH KLRC4 PTPRCAP THEMIS CCL4 PPP2R5C TBC1D10C APOBEC3H TRAC PYHIN1 PTPN22 ZFYVE28 PTPRC CD3D CLEC2D SIT1 SH2D1A RASAL3
AGAP2 LIMD2 IKZF3 CXCR6 SKAP1 TSPYL4 TRAF3IP3 RP11-75L1.2 MAP4K1 CD5 ZNF831 JAKMIP1 ICAM3 ARHGAP9 PVRIG TRAT1 ADGRG5 TOMM20P2 FCRL6 DEF6 HERPUD2 SP140 NLRC5 NELL2 KLRG1
CCR5 PTPN7 CXCR4 NKG7 RAC2 UBASH3A PRDM1 CXCR3 SAMD3 LAG3 TRGC2 GZMA ARRDC5 GZMK FCMR CEP85L IFNG ZNF683 GNG2 IKZF1 AOAH RGS14 GZMB GVINP1 TRAV12-2
APOBEC3G EXOC2 ARHGAP15 TIGIT ITGB7 GIMAP1-GIMAP5 PRKACB CD96 GBP5 HCST ACAP1 RP4-583P15.14 CD200R1 TAGAP TNFSF8 IPCEF1 SH2D2A SIRPG ITK NLRC3 AKNA SP4 APOBEC3C TRBC1 EMBP1
SOCS1 CYFIP2 PATL2 PRF1 E2F3P1 CD69 OXNAD1 SEC24B RP1-130H16.18 IKBKE INPP5D CD48 TRAV17 SLAMF7 SYT11 TRAV19 CD6 JAK3 CARMIL2 RASA2 FASLG IL10RA C16orf54 RAPGEF6 DOCK10
CRTAM WNT1 ABCA2 FCRL3 TRBV13 APBB1IP SELPLG GPR68 SLA FAM120B ABI3 PTGER2 RP11-1094M14.8 TRAV3 DIPK1A RNF4 TRBV7-9 ANKRD44 PRKCQ LEPROTL1 CTB-133G6.1 USP20 STK10 PTPN4 TTC24
SASH3 ARHGAP45 FNDC9 IFITM1 TRAV14DV4 FGD3 SAMD9 KRTAP16-1 CNOT6L INPP4B RGS1 DENND1C EOMES TMEM229B SHISA5 KLRC2 KIF21B IL2RB TRGV2 HNRNPA1P34 FYN TRBV6-2 CCL4L2 CD27 TRAV5
GAB3 RUNX2 RP11-686D22.10 ARPC2 TRBV6-5 RASGRP1 RASSF1 ATF7IP TRAV26-1 MATK TRAF5 PLCXD2 ITGAL TRBV20-1 CALHM2 ITGAE TBX21 TRAV38-2DV8 CTD-2207O23.3 NLRP1 GIMAP4 TRAV10 TRBV7-8 ARHGAP30 KLHDC7B
SLFN12L ZFP36L2 RNF166 TRAV9-2 PARP16 P2RY10 CLECL1 NFATC2 SH3KBP1 SMCHD1 FCHSD1 TRAV8-1 LEF1 LSP1 IL21R ARAP2 P2RY8 PPP2R5D FTH1P22 CD247 DENND2D SLC38A1 NCR3 TRBV6-1 AC018738.2
NHERF1 LY9 PTGDR ARHGAP25 KLRD1 PIK3IP1 GIMAP7 STK4 GLIPR1 DCAF1 RP11-553L6.3 RHOH IL32 ZNF800 ANKRD49 IL7R CTD-2017C7.3 TRAV21 RP4-742C19.12 QRICH1 TRAV12-1 RGL4 COTL1 EVI2A TSEN54
CD8B2 IL27RA PPM1M CTC-432M15.3 TRAV4 LATS1 ZNF80 KRT8P33 ZNF827 CD84 MCOLN2 ARL4C KRT17P8 TMC6 TRBV6-3 PRKCH RCSD1 RP11-271C24.3 SNAI3 TRGV10 IFI16 ICOS CYP4F22 TMEM244 MRPS36P1

Transcription factor: TRERF1 (transcriptional regulating factor 1)
